Organism: Drosophila melanogaster
Source: Gene Ontology annotations
Aspect: cellular component
Evidence codes: IBA biological aspect of ancestor; IDA direct assay; IPI physical interaction

Genes annotated directly (2):
- Tdrd3 (Tudor domain containing 3): part of, IDA PMID:27582462; IPI PMID:30470739; IPI with Top3beta PMID:30470739; IBA
- Top3beta: part of, IDA PMID:27582462; IPI PMID:30470739; IPI with Tdrd3 PMID:30470739

GO term: DNA topoisomerase III-beta-TDRD3 complex
A protein complex that has DNA topoisomerase type I and RNA topoisomerase activities.
Identifier: GO:0140225
Synonyms: Top3-beta-TDRD3 complex
Parent terms: is a protein-containing complex
